Organism: Drosophila melanogaster
Source: FlyBase gene groups

Members (2):
- alpha-Man-IIa (alpha-Mannosidase class II a)
- alpha-Man-IIb (alpha-Mannosidase class II b)

Gene group: Golgi class ii alpha-mannosidases (GMANII)
Identifier: FBgg0000852
Parent terms: subgroup of Class ii alpha-mannosidases (GH38)
